Neural precursor cell, Embryonic Kidney
Homo sapiens, CellMarker 2.0

Papers: Robust single-cell discovery of RNA targets of RNA-binding proteins and ribosomes. Nature methods 2021 (PMID 33963355)
Tissue: Embryonic Kidney
Condition: normal

Marker genes (4):
- NES (nestin): experiment (PMID 33963355)
- DCX (doublecortin): experiment (PMID 33963355)
- SOX2 (SRY-box transcription factor 2): experiment (PMID 33963355)
- PAX6 (paired box 6): experiment (PMID 33963355)
